abnormal fetal derived definitive erythrocyte morphology
Mus musculus (genes given as human orthologs), Harmonizome dataset MPO Gene-Phenotype Associations

any structural anomaly of a fetal liver derived enucleated erythrocyte, which matures in macrophage islands within the liver, enucleates, and then enters the bloodstream; these resemble adult erythrocytes in that they are small (3- to 6- times smaller than primitive erythrocytes) and produce adult hemoglobins (Mammalian Phenotype Ontology, MP_0011240)

Link: http://www.informatics.jax.org/searches/Phat.cgi?id=MP:0011240
Set type: phenotype
Association: gene-phenotype associations from phenotyping studies of knockout mice
Measurement: association by various assays depending on phenotype

Genes (7):
CCBE1, EPO, IKZF1, JARID2, MIR451A, SPI1, TTC7A
